Organism: Sus scrofa
Source: Gene Ontology annotations
Aspect: biological process
Evidence codes: IEA electronic annotation

Genes annotated directly (1):
- SLC22A5 (solute carrier family 22 member 5): involved in, IEA

Further genes annotated to more specific terms (2):
SLC6A14 SLC22A1

GO term: (R)-carnitine transport
The directed movement of a (R)-carnitine into, out of or within a cell, or between cells, by means of some agent such as a transporter or pore.
Identifier: GO:1900749
Synonyms: (3R)-3-hydroxy-4-(trimethylammonio)butanoate transport; L-Carnitine transport
Parent terms: is a carnitine transport
Child terms with annotated genes: (R)-carnitine transmembrane transport (3)
